Set: heart disease
Species: Homo sapiens
Database: Harmonizome dataset DISEASES Experimental Gene-Disease Association Evidence Scores
Description: A cardiovascular system disease that involves the heart. (Human Disease Ontology, DOID_114)
Set type: disease
Association: gene-disease associations by integrating evidence from experimental studies
Measurement: genetic association by data aggregation from genome-wide association and other genetic association studies

Genes (225):
SCN10A, SLC35F1, PHACTR1, TBX5, NFIA, HCN4, RNF207, CLCN6, ATP1B1, KCNH2, ZFHX3, HSF2, SCN5A, KCNN3, TRIB2, ZNF385B, HAND1, PRRX1, SLC8A1, TBX20, LINC00477, SYNE2, MAML2, CREBRF, CAV1,
BAG3, LIG3, CELSR2, MEIS1, AOPEP, ITGA9, MRPS6, MYH6, SIPA1L1, OLFML2B, BAZ2B, CDKN1A, C1orf185, GRIA1, GOSR2, VTI1A, SETBP1, SLC12A9, ESR1, KCTD1, C1orf226, MIA3, ZBTB17, HEATR5B, FADS1,
SMARCA4, ARHGAP24, SYNPO2L, TKT, CXCL12, CRIM1, USP3, LRIG1, SLC25A26, WDR12, PRKCA, SULF2, KLF12, KCNE1, CASQ2, COL17A1, LAMA1, UFSP1, WNT11, NGDN, GALC, SUCLA2, ACYP2, ADGRD1, YTHDC2,
MTHFR, AP1G2, LRIG3, GJA1, CD34, DKK1, SLIT2, C12orf42, CFAP144, DEGS2, ESRRG, DPT, TRIM40, SNAI2, ATF1, TEKT3, WNT8A, CXCR4, MTARC1, CMTM7, PLCE1, ARL5B, CHRNB4, MARCHF10, TCL6,
PCDH15, RCSD1, ACVR1, TBC1D4, SLC22A3, ROCK2, RAF1, PARP4, FAS, SVIP, ARHGAP10, TMEM44, RAI14, RPL3, PTPRG, FGF1, STN1, CLEC14A, COL4A2, PRKAG2, ADAMTS6, PDE3A, OTUD7A, PARP15, HLA-DPB2,
ADAMTS20, GALR1, ZFPM2, TANC1, CNOT1, SLC4A4, FRMD4A, ADAMTS12, PKIA, TTN, SLC16A7, IL5RA, CLSTN2, FMO1, AKT3, CLDN15, CEP85L, ELMO1, KCNQ1, CDH4, COL8A1, TRPM7, PPP4R2, TENM1, SPMIP10,
RASGRF1, OCM2, GPD2, CA8, SPACA1, MCTP2, RAP1GAP2, HNRNPA1P4, LRIT3, OSBPL6, TMTC1, HACE1, RPUSD4, SIN3A, LTA, LZTS1, STK32B, CD36, ISL1, GPM6A, XYLB, RYR2, PDZRN3, ARHGAP25, RSPH4A,
TMEFF2, PRL, ENTREP2, MOB3B, ZC3H12C, SFRP2, DCN, CLDN14, DDX59, PHF11, KCNB2, PLEKHG7, PDZD8, UBE2E3, IRF2BP2, PLXNA2, WRN, BCHE, BMPR1B, BRINP3, CFAP44, GALNT13, GNA15, CHL1, FOXP1,
EVX1, NUDT12, AGA, NBPF22P, HLX, MIR3667HG, PARVA, PDE4B, KCNMA1, PSMC1, ADAMTS7, KCND3, PRKCE, RASL11A, CH25H, PARM1, ATP5MC3, DCLK1, FGF14, RNF19A, RPS17P5, NPAS3, MBP, IFRD1, XKR9
